# Monkeypox virus Zaire-96-I-16 R1R (gene: R1R)

Organism: Homo sapiens
Source: Enrichr library Virus-Host PPI P-HIPSTer 2020
Set type: human proteins that interact, or are predicted to interact, with a virus or viral protein
Resource: http://phipster.org/

Genes (20):
- APP (amyloid beta precursor protein)
- CTNNB1 (catenin beta 1)
- CUL1 (cullin 1)
- GRB2 (growth factor receptor bound protein 2)
- GRK2 (G protein-coupled receptor kinase 2)
- HGS (hepatocyte growth factor-regulated tyrosine kinase substrate)
- HSPA5 (heat shock protein family A (Hsp70) member 5)
- HSPA8 (heat shock protein family A (Hsp70) member 8)
- MDM2 (MDM2 proto-oncogene)
- MSX1 (msh homeobox 1)
- MSX2 (msh homeobox 2)
- POU2F1 (POU class 2 homeobox 1)
- POU3F1 (POU class 3 homeobox 1)
- POU3F3 (POU class 3 homeobox 3)
- POU6F1 (POU class 6 homeobox 1)
- PSMD1 (proteasome 26S subunit, non-ATPase 1)
- RAD23B (RAD23 nucleotide excision repair protein B)
- SRC (SRC proto-oncogene, non-receptor tyrosine kinase)
- STAT1 (signal transducer and activator of transcription 1)
- STAT3 (signal transducer and activator of transcription 3)
